GO term: hydrolase activity, acting on carbon-nitrogen (but not peptide) bonds
Species: Macaca mulatta
Database: Gene Ontology annotations
Description: Catalysis of the hydrolysis of any carbon-nitrogen bond, C-N, with the exception of peptide bonds.
Identifier: GO:0016810
Parent terms: is a hydrolase activity
Child terms with annotated genes: hydrolase activity, acting on carbon-nitrogen (but not peptide) bonds, in linear amides (67); hydrolase activity, acting on carbon-nitrogen (but not peptide) bonds, in cyclic amides (15); hydrolase activity, acting on carbon-nitrogen (but not peptide) bonds, in linear amidines (9); hydrolase activity, acting on carbon-nitrogen (but not peptide) bonds, in cyclic amidines (30); deaminase activity (31)
Aspect: molecular function
Evidence codes: IBA biological aspect of ancestor; IEA electronic annotation

Genes annotated directly (1):
- NAAA (N-acylethanolamine acid amidase): enables, IEA; IBA

Genes annotated directly: enables, IEA (13):
DPYSL3, ASAH1, CAD, AMDHD2, CRMP1, DPYSL2, DPYS, DPYSL4, GDA, MTHFD2, DPYSL5, AADAC, AMDHD1

Further genes annotated to more specific terms (112):
- NTAN1 (N-terminal asparagine amidase)
- AMPD2 (adenosine monophosphate deaminase 2)
- PGLYRP1 (peptidoglycan recognition protein 1)
- AFMID (arylformamidase)
- ASPG (asparaginase)
- RIDA (reactive intermediate imine deaminase A)
- AICDA (activation induced cytidine deaminase)
- ATIC (5-aminoimidazole-4-carboxamide ribonucleotide formyltransferase/IMP cyclohydrolase)
- HDAC11 (histone deacetylase 11)
- APOBEC3G (apolipoprotein B mRNA editing enzyme catalytic subunit 3G)
- ADARB2 (adenosine deaminase RNA specific B2 (inactive))
- ASPA (aspartoacylase)
- FAAH2 (fatty acid amide hydrolase 2)
- KLK3 (kallikrein related peptidase 3)
- NIT1 (nitrilase 1)
- DPEP1 (dipeptidase 1)
- CD101 (CD101 molecule)
- GCH1 (GTP cyclohydrolase 1)
- PGLYRP3 (peptidoglycan recognition protein 3)
- HDAC10 (histone deacetylase 10)
- APOBEC3A (apolipoprotein B mRNA editing enzyme catalytic subunit 3A)
- QRSL1 (glutaminyl-tRNA amidotransferase subunit QRSL1)
- MTHFD1 (methylenetetrahydrofolate dehydrogenase, cyclohydrolase and formyltetrahydrofolate synthetase 1)
- CDADC1 (cytidine and dCMP deaminase domain containing 1)
- UPB1 (beta-ureidopropionase 1)
- HDAC7 (histone deacetylase 7)
- HDAC3 (histone deacetylase 3)
- LACC1 (laccase domain containing 1)
- OPLAH (5-oxoprolinase, ATP-hydrolysing)
- ADAD2 (adenosine deaminase domain containing 2)
- MBLAC2 (metallo-beta-lactamase domain containing 2)
- SIRT1 (sirtuin 1)
- PADI1 (peptidyl arginine deiminase 1)
- PADI2 (peptidyl arginine deiminase 2)
- PM20D1 (peptidase M20 domain containing 1)
- ACER3 (alkaline ceramidase 3)
- APOBEC3H (apolipoprotein B mRNA editing enzyme catalytic subunit 3H)
- APOBEC1 (apolipoprotein B mRNA editing enzyme catalytic subunit 1)
- GLS (glutaminase)
- DCLRE1A (DNA cross-link repair 1A)
- APOBEC3B (apolipoprotein B mRNA editing enzyme catalytic subunit 3B)
- HINT3 (histidine triad nucleotide binding protein 3)
- ADAT1 (adenosine deaminase tRNA specific 1)
- NTAQ1 (N-terminal glutamine amidase 1)
- HINT1 (histidine triad nucleotide binding protein 1)
- PDF (peptide deformylase, mitochondrial)
- SIRT4 (sirtuin 4)
- PADI4 (peptidyl arginine deiminase 4)
- LOC100425407 (aminoacylase-1)
- ADAD1 (adenosine deaminase domain containing 1)
- ADAR (adenosine deaminase RNA specific)
- HDAC8 (histone deacetylase 8)
- ACY3 (aminoacylase 3)
- PGLYRP4 (peptidoglycan recognition protein 4)
- ADA2 (adenosine deaminase 2)
- HDAC1 (histone deacetylase 1)
- GLS2 (glutaminase 2)
- CITED1 (Cbp/p300 interacting transactivator with Glu/Asp rich carboxy-terminal domain 1)
- CTPS1 (CTP synthase 1)
- ZBP1 (Z-DNA binding protein 1)
- APOBEC2 (apolipoprotein B mRNA editing enzyme catalytic subunit 2)
- ALLC (allantoicase)
- DCTD (dCMP deaminase)
- NGLY1 (N-glycanase 1)
- PADI3 (peptidyl arginine deiminase 3)
- PARK7 (Parkinsonism associated deglycase)
- ADA (adenosine deaminase)
- MAPDA (N6-Methyl-AMP deaminase)
- AGMAT (agmatinase (putative))
- URAH (urate (hydroxyiso-) hydrolase)
- BTD (biotinidase)
- HDAC6 (histone deacetylase 6)
- CAT (catalase)
- CDA (cytidine deaminase)
- UQCRH (ubiquinol-cytochrome c reductase hinge protein)
- ARG2 (arginase 2)
- DDAH1 (dimethylarginine dimethylaminohydrolase 1)
- SIRT2 (sirtuin 2)
- TGM2 (transglutaminase 2)
- DCLRE1B (DNA cross-link repair 1B)
- VNN2 (vanin 2)
- HDAC5 (histone deacetylase 5)
- ACER2 (alkaline ceramidase 2)
- NDST4 (N-deacetylase and N-sulfotransferase 4)
- NADSYN1 (NAD synthetase 1)
- AMPD1 (adenosine monophosphate deaminase 1)
- SIRT5 (sirtuin 5)
- GNPDA1 (glucosamine-6-phosphate deaminase 1)
- ADARB1 (adenosine deaminase RNA specific B1)
- NIT2 (nitrilase family member 2)
- HDAC4 (histone deacetylase 4)
- PIGL (phosphatidylinositol glycan anchor biosynthesis class L)
- HDAC2 (histone deacetylase 2)
- ADAT2 (adenosine deaminase tRNA specific 2)
- ASRGL1 (asparaginase and isoaspartyl peptidase 1)
- PGLYRP2 (peptidoglycan recognition protein 2)
- AGA (aspartylglucosaminidase)
- ACER1 (alkaline ceramidase 1)
- AMPD3 (adenosine monophosphate deaminase 3)
- VNN3 (vanin 3)
- GNPDA2 (glucosamine-6-phosphate deaminase 2)
- NDST2 (N-deacetylase and N-sulfotransferase 2)
- LOC698724 (2-iminobutanoate/2-iminopropanoate deaminase)
- A0A1D5R7M5
- VNN1 (vanin 1)
- FHIT (fragile histidine triad diadenosine triphosphatase)
- HDAC9 (histone deacetylase 9)
- ASAH2 (N-acylsphingosine amidohydrolase 2)
- ARG1 (arginase 1)
- LOC708660 (fatty-acid amide hydrolase 1)
- HINT2 (histidine triad nucleotide binding protein 2)
- MTHFD2L (methylenetetrahydrofolate dehydrogenase (NADP+ dependent) 2 like)
